Organism: Mus musculus
Source: Mouse Genome Informatics, Mammalian Phenotype annotations of single-gene genotypes

Genes whose perturbation gives this phenotype (5):
- Prox1 (prospero homeobox 1): Prox1<tm1Gco>/Prox1<+> PMID:16170315
- Itga9 (integrin alpha 9): Itga9<tm1Des>/Itga9<tm1Des> PMID:10866676
- Efnb2 (ephrin B2): Efnb2<tm5.1Kln>/Efnb2<tm5.1Kln> PMID:15687262; Efnb2<tm5Kln>/Efnb2<tm5Kln> PMID:15687262
- Mdfic (MyoD family inhibitor domain containing): Mdfic<em1Nlh>/Mdfic<em2Nlh> PMID:35235341
- Elk3 (ETS transcription factor ELK3): Elk3<tm1Wlyk>/Elk3<tm1Wlyk> PMID:11566878; Elk3<tm1.2Ics>/Elk3<tm1.2Ics> PMID:25203538

Phenotype: chylothorax
an accumulation of chyle in the pleural space; chyle is fluid consisting of lymph and emulsified fats that is formed in the small intestine during digestion of fatty foods and taken up by the lymph vessels
Identifier: MP:0003660
Synonyms: chylopleura; chylous hydrothorax
Parent terms: is a pleural effusion
